Disease: Donohue Syndrome
Species: Homo sapiens
Database: DisGeNET, all sources
UMLS: C0265344
Class: Disease or Syndrome

Score 0.3 or more (1):
- INSR (insulin receptor)

Score below 0.1, mostly text-mined (14):
- IGF1 (insulin like growth factor 1)
- AURKA (aurora kinase A)
- EGF (epidermal growth factor)
- EGFR (epidermal growth factor receptor)
- FN1 (fibronectin 1)
- GCG (glucagon)
- IAPP (islet amyloid polypeptide)
- LEP (leptin)
- PYY (peptide YY)
- ROS1 (ROS proto-oncogene 1, receptor tyrosine kinase)
- AURKB (aurora kinase B)
- NT5C2 (5'-nucleotidase, cytosolic II)
- ATL1 (atlastin GTPase 1)
- BCL11B (BCL11 transcription factor B)
